Organism: Homo sapiens
Source: Probes & Drugs

Targets (4):
- FTL (ferritin light chain): biochemical pActivity 4.3
- RORC (RAR related orphan receptor C): biochemical pActivity 4.65
- LMNA (lamin A/C): biochemical pActivity 4.8
- HTT (huntingtin): biochemical pActivity 4.45

Compound: PD230534
